# ADP-glucose pyrophosphatase activity

Organism: Gallus gallus
Source: Gene Ontology annotations
Aspect: molecular function
Evidence codes: IEA electronic annotation

Catalysis of the reaction: ADP-glucose + H2O = AMP + glucose-1-phosphate.

Genes annotated directly (1):
- NUDT14 (nudix hydrolase 14): enables, IEA

Identifier: GO:0080042
Synonyms: ADP-glucose pyrophosphohydrolase activity
Parent terms: is a ADP-sugar pyrophosphatase activity
